# retinopathy-sensory neuropathy syndrome

Organism: Rattus norvegicus
Source: Alliance of Genome Resources disease annotations
Evidence codes: IEA electronic annotation

A syndrome characterized by progressive visual impairment due to retinopathy (usually retinitis pigmentosa) and progressive sensory neuropathy resulting in distal sensory loss of various modalities (vibration, proprioception, pain) that has material basis inhomozygous or compound heterozygous mutation in the FLVCR1 gene on chromosome 1q32.

Associated genes (1):
- Flvcr1 (FLVCR choline and heme transporter 1): implicated via orthology, IEA based on FLVCR1 (Hsa)

Identifier: DOID:0061157
Synonyms: AXPC1; PCARP; POSTERIOR COLUMN ATAXIA-RETINITIS PIGMENTOSA SYNDROME; posterior column ataxia with retinitis pigmentosa; RETSNS
Parent terms: is a autosomal recessive disease; is a retinitis pigmentosa; is a syndrome; is a Ataxia
